Organism: Rattus norvegicus
Source: Rat Genome Database disease ontology annotations
Evidence codes: ISO sequence orthology; ISS sequence or structural similarity

Genes annotated directly (9):
- Col7a1 (collagen type VII alpha 1 chain): ISO from ClinVar PMID:28492532
- Ercc2 (ERCC excision repair 2, TFIIH core complex helicase subunit): ISO from CTD PMID:17050553
- Gjb3 (gap junction protein, beta 3): ISO from CTD PMID:16297190
- Gjb4 (gap junction protein, beta 4): ISO from CTD PMID:16297190
- Jup (junction plakoglobin): ISS from MouseDO
- Krt1 (keratin 1): ISO from CTD; ISO from ClinVar PMID:16361731; ISS from MouseDO | susceptibility, ISO PMID:11286616
- Krt10 (keratin 10): ISS from MouseDO | susceptibility, ISO PMID:7512983
- Krt5 (keratin 5): ISO from ClinVar PMID:16882168
- Lamb3 (laminin subunit beta 3): ISO from ClinVar PMID:10577906

Disease: epidermolytic hyperkeratosis
An ichthyosis that is characterized by generalized erythema, skin blisters and skin fragility, manifested at birth.
Identifier: DOID:4603
Synonyms: BCIE; BIE; bullous congenital ichthyosiform erythroderma; bullous erythroderma ichthyosiforme; bullous erythroderma ichthyosiformis congenita of Brocq; bullous ichthyosiform erythroderma
Parent terms: is a ichthyosis; is a Genetic Skin Diseases
Child terms with annotated genes: epidermolytic hyperkeratosis 1 (1); epidermolytic hyperkeratosis 2 (1); Annular Epidermolytic Ichthyosis (2)
